# urea metabolic process

Organism: Macaca mulatta
Source: Gene Ontology annotations
Aspect: biological process
Evidence codes: IEA electronic annotation

The chemical reactions and pathways involving urea, the water soluble compound O=C-(NH2)2.

Genes annotated directly (1):
- CYP2C18 (cytochrome P450 family 2 subfamily C member 18): involved in, IEA

Further genes annotated to more specific terms (9):
ARG1, ASS1, FH, A0A1D5Q0Q7, OTC, LOC702037, ARG2, NAGS, ASL

Identifier: GO:0019627
Synonyms: urea metabolism
Parent terms: is a small molecule metabolic process; is a nitrogen cycle metabolic process
Child terms with annotated genes: urea cycle (9)
